Organism: Homo sapiens
Source: ChEA3 tissue library, circulatory
Content: genes co-expressed with the factor in samples of this tissue

Co-expressed genes (300):
RSRC1 BROX C2orf69 GDAP2 MGA CAB39 CSNK1G3 TMX1 CEP152 STYX STRN3 ATL3 PEX13 TMTC3 ZNF268 SLC30A7 DUSP19 TMEM41B EIF4E NAALADL2 RO60 DR1 CRPPA FNIP1 DCUN1D1
CEP43 ZNF234 AC000367.1 GRPEL2 CNOT2 PXYLP1 NUP43 GCNT3 MTHFD2L TRAPPC2 ZNF284 TOR1AIP2 RP11-762H8.2 RP5-1198O20.5 DCLRE1C SDCCAG8 ORC2 SLX4IP CEPT1 GAN ZBTB8B TRIM72 RC3H1 AC010287.1 MTR
CYP3A5 SUDS3 GSTO2 TMEM68 ZNF674 MEFV FOXN2 SPATA17 TCTN2 PLA2G4D EFCAB11 C12orf60 PGBD4 CDKL1 RP11-687F6.4 RP11-111M22.2 MEIS1 ARL6 PLA2G2D RNF149 TMEM33 CA5A RSKR ZNF121 YOD1
SEPTIN14 ACVR2B ETFBKMT CYP1A2 HYKK ZFAND4 NUGGC KIF3A CEP57L1 LRRC19 DTD2 MAK16 FAM186A CCDC170 ATAD5 ZNF835 RUFY2 ST8SIA1 GEMIN6 CNR2 CFAP68 MTPAP EML6 CEP76 NAPG
TFAP4 ZNF490 RP11-10O17.1 SLC36A2 MARVELD3 RAP2C PRELID2 C1orf167 TMEM184C ZNF333 ANKS4B DENND2C RP11-231P20.2 CHST5 ADGRD2 VDAC1P8 PHACTR3 ZCCHC8 NUBPL KCNG4 PCDHB1 ABHD1 ZNF568 CHDH PAN3
CARNMT1 MYO15A MOGAT3 CEP44 ZNF773 FAM76A RP4-701O16.5 SRARP ABHD18 RP11-484L7.1 INPP5F KLRK1 AC007040.11 ZNF273 NPAS3 CNEP1R1 GPM6B MACC1 TMEM144 RP11-503N18.5 RNF2 GOLM2 SLC25A45 ZNF829 ZNF396
ONECUT3 BCDIN3D CA6 STAC2 GIPR TOGARAM2 RNASEH2B ZNF799 LGI1 ANKS1B POLD3 CCNB3P1 AC002429.5 PPAT RIC8B STXBP4 NABP1 CCR4 ETNK1 TRIM38 ZBTB8A GPR157 CNDP1 AICDA ZNF826P
SENP5 PATJ FFAR2 C16orf54 BCL2L14 RP11-15G8.1 GPLD1 TMEM266 GANC MTHFD2P1 TTYH1 C3orf70 BCORP1 WDR17 TLR10 MSR1 ZNG1E ATP6V0A2 MIER3 AKAP10 ZNF462 SLC30A6 ZNF385C LDLRAD1 LYPD5
NPFFR1 SLC30A4 AKAP5 FBXO48 ZFX FAM171B PIK3C3 NT5DC3 TCEANC SENP7 TTC22 FANCD2 SLC3A1 RP11-617J18.1 IBA57 ALG14 SCYL3 ZC3HAV1 HACE1 GABRG3 DDX25 LEAP2 AP003068.18 PPM1K BACH2
GSDMA RP11-629F19.1 KB-1980E6.2 NAA15 DDX52 RNF157 ZNF99 ZNF285 PPIL6 MIOS ARHGEF26 MINAR2 POU2F3 PAQR8 LLNLF-187D8.1 THRB CTD-2521M24.4 TPM4P1 CCDC158 RIPPLY3 CNOT7 EPS15 LUZP2 FRRS1L ME2
TMEM64 OR51E2 PCNX2 KLHL28 WDR43 C17orf75 CTSW PCDHA9 OLA1P2 AMER3 CEACAM8 UBTFL11 OSBPL6 ADD2 RASGRP4 C10orf67 UQCRHL RPSAP36 VWA5B1 AC013474.4 LILRA5 ST8SIA4 GTPBP10 KCNH6 SYT14
RP11-113I24.1 ZNF713 CCT6B ZNF557 MTX3 SLC35F1 RFTN2 RP1-296G17.3 UNGP1 PER2 C1QTNF2 ADAM29 TTC33 ILDR2 ZBTB3 HOMER2 EIF5AP2 FOXL2NB CFAP251 DCAF4L1 HNF4A KCNT1 KCNJ14 ITPRIPL1 TTPA

Transcription factor: LIN54 (lin-54 DREAM MuvB core complex component)
